Organism: Homo sapiens
Source: Harmonizome dataset GWASdb SNP-Disease Associations
Set type: disease
Association: gene-disease associations by manual GWAS curation
Measurement: genetic association by data aggregation from genome-wide association and other genetic association studies

Genes (27):
PSCA, LY6K, EYS, LOC100288181, LY6D, SDR9C7, JAZF1, TBC1D26, ATE1, SND1, ISM1, WDFY3, COL4A2, ARC, PEX5L, TLE4, PRMT7, SMAD1, NIPA1, RIMBP2, PCM1, DLGAP1, LOC643339, LOC100505498, DSCAM,
MTDH, MLLT3

Gene set: duodenal ulcer
Adding UMLS CUI for Curling Ulcer C0013295. (Human Disease Ontology, DOID_1724)
Link: http://jjwanglab.org/gwasdb/gwasdb2/gwasdb2/go_trait/DOID:1724
